Compounds and their targets, Probes & Drugs
Organism: Homo sapiens

PD136715: FAAH (covalent; biochemical pActivity 6.76)
PD140050: FAAH (covalent; biochemical pActivity 6.76)
PD137010: FAAH (covalent; biochemical pActivity 6.77)
PD169805: FAAH (covalent; biochemical pActivity 6.8)
PD169820: FAAH (covalent; biochemical pActivity 6.8)
PD140030: FAAH (covalent; biochemical pActivity 6.82)
PD167870: FAAH (covalent; biochemical pActivity 6.82)
PD140044: FAAH (covalent; biochemical pActivity 6.83)
PD140032: FAAH (covalent; biochemical pActivity 6.84)
PD167896: FAAH (covalent; biochemical pActivity 6.84)
PD139692: FAAH (covalent; biochemical pActivity 6.85)
PD169788: FAAH (covalent; biochemical pActivity 6.89)
PD169815: FAAH (covalent; biochemical pActivity 6.89)
PD136714: FAAH (covalent; biochemical pActivity 6.9)
PD136761: FAAH (covalent; biochemical pActivity 6.9)
PD136731: FAAH (covalent; biochemical pActivity 6.91)
PD167903: FAAH (covalent; biochemical pActivity 6.97)
PD139459: FAAH (covalent; biochemical pActivity 7.0)
PD167894: FAAH (covalent; biochemical pActivity 7.0)
PD169818: FAAH (covalent; biochemical pActivity 7.0)
PD140031: FAAH (covalent; biochemical pActivity 7.02)
PD136773: FAAH (covalent; biochemical pActivity 7.03)
PD169782: FAAH (covalent; biochemical pActivity 7.05)
PD169819: FAAH (covalent; biochemical pActivity 7.05)
PD139494: FAAH (covalent; biochemical pActivity 7.05); MGLL (covalent)
PD169780: FAAH (covalent; biochemical pActivity 7.06)
PD139441: FAAH (covalent; biochemical pActivity 7.06); TRPV1 (cellular pActivity 5.36); TRPA1 (cellular pActivity 4.85)
PD169821: FAAH (covalent; biochemical pActivity 7.08)
PD139502: FAAH (covalent; biochemical pActivity 7.09); MGLL (covalent; biochemical pActivity 6.6)
PD138499: FAAH (covalent; biochemical pActivity 7.09; cellular pActivity 7.09)
PD136763: FAAH (covalent; biochemical pActivity 7.1)
PD137017: FAAH (covalent; biochemical pActivity 7.12)
PD169809: FAAH (covalent; biochemical pActivity 7.12)
PD140017: FAAH (covalent; biochemical pActivity 7.15)
PD169787: FAAH (covalent; biochemical pActivity 7.15)
PD139681: FAAH (covalent; biochemical pActivity 7.16)
PD140034: FAAH (covalent; biochemical pActivity 7.16)
PD167865: FAAH (covalent; biochemical pActivity 7.16)
PD136728: FAAH (covalent; biochemical pActivity 7.18)
PD169778: FAAH (covalent; biochemical pActivity 7.18)
